negative regulation of neutrophil activation
Homo sapiens, Harmonizome dataset GO Biological Process Annotations 2025

Any process that stops, prevents or reduces the frequency, rate or extent of neutrophil activation. (Gene Ontology, GO_1902564)

Link: http://amigo.geneontology.org/amigo/term/GO:1902564
Set type: biological process
Association: gene-biological process associations from curated gene annotations
Measurement: association by literature curation

Genes (7):
- CD300A (CD300a molecule)
- CLEC12A (C-type lectin domain family 12 member A)
- FCGR2B (Fc gamma receptor IIb)
- GRN (granulin precursor)
- PTPN11 (protein tyrosine phosphatase non-receptor type 11)
- PTPN6 (protein tyrosine phosphatase non-receptor type 6)
- SRC (SRC proto-oncogene, non-receptor tyrosine kinase)
